STAT3 (signal transducer and activator of transcription 3)
Homo sapiens, ChEA3, ARCHS4 co-expression library

Content: the 300 genes whose expression follows the factor's most closely across public RNA-seq samples

Co-expressed genes (300):
SBNO2 LRP10 STAT6 HLA-A MVP NUCB1 FURIN TLN1 TAP1 ZBTB7B ANXA11 MSN FOSL2 MCL1 ARAP1 TNFRSF1A HLA-E ISY1-RAB43 STAT5B ADGRE5 IGF2R NFKB2 TNIP1 EHBP1L1 TGFBR2
BCL3 TRIM25 TGOLN2 WIPF1 HLA-B TAP2 IL4R BHLHE40 TBC1D2B SLC6A6 KLF13 ADAR SUN2 NIBAN1 MYH9 SMAP2 PPP1R18 NBEAL2 IQGAP1 ERAP1 STK40 FMNL1 GNAI2 VASP H6PD
DNM2 ELF4 PBXIP1 APOL6 C1RL STAT1 TAGLN2 NADK TRANK1 STAT5A WDTC1 NAMPT XPO6 GMIP TXNIP KHNYN FBRS RAB43 TNFRSF14 RARA CYTH1 TYK2 LITAF ARHGAP30 GRK2
ZDHHC18 WDR1 RASSF5 HDAC7 TGFB1 SECTM1 R3HDM4 ITM2B PARP10 ECE1 MLLT6 MAPKAPK2 AKNA TMBIM1 LCP1 PSD4 FKBP3 LCP2 KDM2A RAB5C PRKCD TLR8 IL6R PICALM ARHGEF1
ACSL1 MYO9B TNFRSF1B ARHGAP45 PTPRJ SNRPF IRF1 ARHGAP27 MINK1 MAP3K3 CTDSP2 EFHD2 GBP2 RXRA TNFSF10 HLA-C HCK H2AZ1 MKNK2 TFE3 LIMK2 ABTB1 LYN MOB3A PIK3CD
SNRPD1 PML NCF2 RAPGEF1 ANXA6 LASP1 PACS1 PACSIN2 COXFA4 HCLS1 ZYX FLII WAS UNC13D SOCS3 RELB PBX2 GPSM3 ACADVL SP1 MGAT1 MYO1G SUMO2 SZRD1 ADAM8
EHD1 MRPL51 TLR4 DYSF IL1R1 BTN3A1 ZDHHC5 TNFRSF10C SDF4 LILRB3 MXD1 TCIRG1 STK10 CSK FLOT2 PFKFB3 SMCR8 RAN MYO1F EML3 SSBP1 LSM3 FPR2 RAC2 PFDN4
OAS2 RPS6KA1 APOL3 RNF19B SEC14L1 SUPT6H CAPN1 GIMAP8 OGFR IL13RA1 PLEKHO2 STEAP4 SRPRA CTSS ZSWIM8 GNS CXCR2 CORO1A PCLAF TOMM5 PIM3 NME1 CYTH4 NDUFS5 ARRB2
SNRPG ZNFX1 LSP1 KIAA0040 PXN MAD2L1 CTDSP1 TMEM164 PSMA4 FGD3 PNPLA6 NFAM1 DOCK8 C1R CIC UPF1 ADGRE3 CHPF2 UBE2T ETS1 MIX23 DOCK2 LGALS9 LSM5 MNDA
PPP6R1 MARK2 IRF2 PDCD5 NDUFAB1 HMGB1 CXCR1 RASA3 LENG8 IGHD1-1 IGHD1-14 IGHD1-20 IGHD1-26 IGHD1-7 IGHD1OR15-1A IGHD1OR15-1B IGHD2-21 IGHD4-11 IGHD4-17 IGHD4-23 IGHD4-4 IGHD4OR15-4A IGHD4OR15-4B IGHD5-12 IGHD5-18
IGHD5-24 IGHD5-5 IGHD5OR15-5A IGHD5OR15-5B IGHD6-13 IGHD6-19 IGHD6-25 IGHD6-6 IGHD7-27 IGHVIII-22-2 TRBD1 TRDD1 TRDD2 TRDD3 NMTRS-TGA3-1 TRIM60P10Y POLR2F IGHD3OR15-3A IGHD3OR15-3B ELOCP4 SIPA1 PSAP KRTAP5-14P GSDMD SLIRP
CSRNP1 TSPY21P IRF9 C1S ARHGEF2 ERGIC1 NLRP6 N4BP1 ELOCP13 YWHAEP2 CEACAM3 DBNL IGHD2OR15-2A IGHD2OR15-2B ATP5PO SNRPD2 MAN2B1 RAB35 CEBPB CAST KDM5C MTND3P3 NCOA4 ICAM3 CMTR1
